Disease: brain glioma
Species: Rattus norvegicus
Database: Rat Genome Database disease ontology annotations
Description: A brain cancer that has material basis in glial cells.
Identifier: DOID:0060108
Synonyms: Familial Glioma of Brain
Parent terms: is a brain cancer; is a high grade glioma
Child terms with annotated genes: brain glioblastoma multiforme (5); chordoid glioma (1); brain stem glioma (4); optic nerve glioma (3)
Evidence codes: IDA direct assay; IEP expression pattern; ISO sequence orthology

Genes annotated directly (19):
- Naip6 (NLR family, apoptosis inhibitory protein 6): exacerbates, ISO PMID:31964418
- Bst2 (bone marrow stromal cell antigen 2): ISO PMID:21565182
- Xrcc1 (X-ray repair cross complementing 1): susceptibility, ISO PMID:18330515
- Adam3 (ADAM metallopeptidase domain 3A): ISO PMID:21138945
- Foxa1 (forkhead box A1): disease progression, ISO PMID:23510544
- Gapdh (glyceraldehyde-3-phosphate dehydrogenase): IEP PMID:26032618
- Fadd (Fas associated via death domain): treatment, IEP PMID:27255231
- Kdr (kinase insert domain receptor): ISO PMID:33900414
- Birc5 (baculoviral IAP repeat-containing 5): exacerbates, ISO PMID:31964418
- Bcl2 (BCL2, apoptosis regulator): treatment, IDA PMID:29324390; IEP PMID:27255231
- Ptprb (protein tyrosine phosphatase, receptor type, B): ISO PMID:16923162; ISO PMID:33900414
- Casp3 (caspase 3): treatment, IDA PMID:29324390
- Mir21 (microRNA 21): ISO PMID:25059666
- Faslg (Fas ligand): treatment, IDA PMID:29324390
- Vegfa (vascular endothelial growth factor A): ISO PMID:33900414
- Bax (BCL2 associated X, apoptosis regulator): treatment, IDA PMID:29324390; IEP PMID:27255231
- Fas (Fas cell surface death receptor): treatment, IDA PMID:29324390
- Birc3 (baculoviral IAP repeat-containing 3): exacerbates, ISO PMID:31964418
- Xrcc3 (X-ray repair cross complementing 3): susceptibility, ISO PMID:18330515

Further genes annotated to more specific terms (12):
Mir139, Ncam1, Eef2, Prkca, Alx4, Nf1, Brip1, Lrrc32, Sufu, Pax3, Pdgfra, Cx3cr1
